# pancreatic somatostatinoma

Organism: Homo sapiens
Source: Harmonizome dataset DISEASES Text-mining Gene-Disease Association Evidence Scores
Set type: disease
Association: gene-disease associations from automated text-mining of biomedical literature
Measurement: association by text-mining

Genes (7):
- SST (somatostatin)
- LATS1 (large tumor suppressor kinase 1)
- CALCA (calcitonin related polypeptide alpha)
- PPY (pancreatic polypeptide)
- MEN1 (menin 1)
- SYP (synaptophysin)
- ENO2 (enolase 2)
